GO term: N-terminal peptidyl-aspartic acid acetylation
Species: Xenopus laevis
Database: Gene Ontology annotations
Description: The acetylation of the N-terminal aspartic acid of proteins; catalyzed by aspartate N-acetyltransferase.
Identifier: GO:0017190
Parent terms: is a N-terminal protein amino acid acetylation
Aspect: biological process
Evidence codes: ISS sequence or structural similarity

Genes annotated directly (1):
- naa20.S (N(alpha)-acetyltransferase 20, NatB catalytic subunit S homeolog): acts upstream of or within, ISS
